Organism: Candida albicans SC5314
Source: Gene Ontology annotations
Aspect: cellular component
Evidence codes: IBA biological aspect of ancestor

Genes annotated directly: is active in, IBA (5):
SNX4 NHX1 VPS21 BOI2 CAALFM_C202840CA

Further genes annotated to more specific terms (2):
CAALFM_C108340CA MON2

GO term: early endosome
A membrane-bounded organelle that receives incoming material from primary endocytic vesicles that have been generated by clathrin-dependent and clathrin-independent endocytosis; vesicles fuse with the early endosome to deliver cargo for sorting into recycling or degradation pathways.
Identifier: GO:0005769
Parent terms: is a endosome
Child terms with annotated genes: early endosome membrane (2)
